Organism: Homo sapiens
Source: GeneSigDB
Tissue: Viral
Study organism: Human
Platform: miR_Base
Source paper: PMID 18307259, Table21

Genes (19):
RAB22A FGFR1 MAP4K4 HOXA1 ALG12 BAZ2A CTNNA1 CDK9 RAE1 CACUL1 LAMC2 FZD5 BCL2 ARID3B MITF CDKN1A AKT1 STK10 ZBTB41

Signature: Viral_Varnholt08_29genes
Table 2. miRNAs Expressed Differentially in HCC Compared with Normal Liver
